Organism: Homo sapiens
Source: Harmonizome dataset DISEASES Text-mining Gene-Disease Association Evidence Scores
Set type: disease
Association: gene-disease associations from automated text-mining of biomedical literature
Measurement: association by text-mining

Genes (132):
- CD59 (CD59 molecule (CD59 blood group))
- DECR1 (2,4-dienoyl-CoA reductase 1)
- NEBL (nebulette)
- NOTCH1 (notch receptor 1)
- SLC6A11 (solute carrier family 6 member 11)
- BLVRA (biliverdin reductase A)
- WRNIP1 (WRN helicase interacting protein 1)
- NPPB (natriuretic peptide B)
- FBN1 (fibrillin 1)
- PDZK1IP1 (PDZK1 interacting protein 1)
- RBM41 (RNA binding motif protein 41)
- OXTR (oxytocin receptor)
- IGLV2-8 (immunoglobulin lambda variable 2-8)
- CPB1 (carboxypeptidase B1)
- LIMS1 (LIM zinc finger domain containing 1)
- MYH7 (myosin heavy chain 7)
- HEY2 (hes related family bHLH transcription factor with YRPW motif 2)
- SNAPIN (SNAP associated protein)
- PAPPA (pappalysin 1)
- HAND2 (heart and neural crest derivatives expressed 2)
- MYH6 (myosin heavy chain 6)
- PRRC2A (proline rich coiled-coil 2A)
- TRAT1 (T cell receptor associated transmembrane adaptor 1)
- FBLN5 (fibulin 5)
- TBX1 (T-box transcription factor 1)
- SLC38A4 (solute carrier family 38 member 4)
- NDUFS2 (NADH:ubiquinone oxidoreductase core subunit S2)
- GALNT13 (polypeptide N-acetylgalactosaminyltransferase 13)
- SLC30A2 (solute carrier family 30 member 2)
- MAP6 (microtubule associated protein 6)
- YME1L1 (YME1 like 1 ATPase)
- PIK3C2A (phosphatidylinositol-4-phosphate 3-kinase catalytic subunit type 2 alpha)
- MT-ATP8 (mitochondrially encoded ATP synthase 8)
- GALNT15 (polypeptide N-acetylgalactosaminyltransferase 15)
- KLHL17 (kelch like family member 17)
- IDS (iduronate 2-sulfatase)
- CSPG4 (chondroitin sulfate proteoglycan 4)
- LINGO1 (leucine rich repeat and Ig domain containing 1)
- GATA4 (GATA binding protein 4)
- RAD23B (RAD23 nucleotide excision repair protein B)
- RING1 (ring finger protein 1)
- GJA5 (gap junction protein alpha 5)
- FAT3 (FAT atypical cadherin 3)
- NKX2-5 (NK2 homeobox 5)
- ALB (albumin)
- DHDH (dihydrodiol dehydrogenase)
- ARHGEF16 (Rho guanine nucleotide exchange factor 16)
- CA5B (carbonic anhydrase 5B)
- SMAD9 (SMAD family member 9)
- HTN3 (histatin 3)
- JAG1 (jagged canonical Notch ligand 1)
- PTER (phosphotriesterase related)
- COX5A (cytochrome c oxidase subunit 5A)
- BMPR1A (bone morphogenetic protein receptor type 1A)
- TAMALIN (trafficking regulator and scaffold protein tamalin)
- NPPA (natriuretic peptide A)
- GIN1 (gypsy retrotransposon integrase 1)
- IFI44 (interferon induced protein 44)
- TNNI3 (troponin I3, cardiac type)
- NCBP1 (nuclear cap binding protein subunit 1)
- SLC35B2 (solute carrier family 35 member B2)
- EFS (embryonal Fyn-associated substrate)
- FLNA (filamin A)
- A1BG (alpha-1-B glycoprotein)
- BIN2 (bridging integrator 2)
- TUBGCP4 (tubulin gamma complex component 4)
- ACVRL1 (activin A receptor like type 1)
- ALYREF (Aly/REF export factor)
- CUTA (cutA divalent cation tolerance homolog)
- ADORA2B (adenosine A2b receptor)
- OPN3 (opsin 3)
- GJA1 (gap junction protein alpha 1)
- OR10T2 (olfactory receptor family 10 subfamily T member 2)
- TBX2 (T-box transcription factor 2)
- ENO3 (enolase 3)
- BMPR2 (bone morphogenetic protein receptor type 2)
- KCNK2 (potassium two pore domain channel subfamily K member 2)
- SALL1 (spalt like transcription factor 1)
- PLAT (plasminogen activator, tissue type)
- OSCAR (osteoclast associated Ig-like receptor)
- INVS (inversin)
- NPHS2 (NPHS2 stomatin family member, podocin)
- PPT1 (palmitoyl-protein thioesterase 1)
- ETV3 (ETS variant transcription factor 3)
- PRB3 (proline rich protein BstNI subfamily 3)
- CDK11A (cyclin dependent kinase 11A)
- MAP9 (microtubule associated protein 9)
- ERAS (ES cell expressed Ras)
- LSS (lanosterol synthase)
- PHB2 (prohibitin 2)
- GRK2 (G protein-coupled receptor kinase 2)
- SCN5A (sodium voltage-gated channel alpha subunit 5)
- SRSF2 (serine and arginine rich splicing factor 2)
- UBR5 (ubiquitin protein ligase E3 component n-recognin 5)
- STAB2 (stabilin 2)
- RAB27A (RAB27A, member RAS oncogene family)
- GYPA (glycophorin A (MNS blood group))
- CRP (C-reactive protein)
- UBA52 (ubiquitin A-52 residue ribosomal protein fusion product 1)
- HMGA2 (high mobility group AT-hook 2)
- GP2 (glycoprotein 2)
- HGS (hepatocyte growth factor-regulated tyrosine kinase substrate)
- SERPINF2 (serpin family F member 2)
- ACE (angiotensin I converting enzyme)
- MAP1LC3B (microtubule associated protein 1 light chain 3 beta)
- FTH1 (ferritin heavy chain 1)
- FTL (ferritin light chain)
- EDN1 (endothelin 1)
- TNNT2 (troponin T2, cardiac type)
- TIMP1 (TIMP metallopeptidase inhibitor 1)
- LMNA (lamin A/C)
- UTS2 (urotensin 2)
- CA8 (carbonic anhydrase 8 (inactive))
- TCN2 (transcobalamin 2)
- FBN2 (fibrillin 2)
- ADO (2-aminoethanethiol dioxygenase)
- HBA2 (hemoglobin subunit alpha 2)
- BCHE (butyrylcholinesterase)
- LAX1 (lymphocyte transmembrane adaptor 1)
- NAAA (N-acylethanolamine acid amidase)
- GPANK1 (G-patch domain and ankyrin repeats 1)
- DNAH8 (dynein axonemal heavy chain 8)
- ASPSCR1 (ASPSCR1 tether for SLC2A4, UBX domain containing)
- GLS (glutaminase)
- TGFB1 (transforming growth factor beta 1)
- SST (somatostatin)
- PLN (phospholamban)
- CHGA (chromogranin A)
- MCAM (melanoma cell adhesion molecule)
- ADAM17 (ADAM metallopeptidase domain 17)
- VCP (valosin containing protein)
- MMP1 (matrix metallopeptidase 1)

Gene set: tricuspid valve disease
